Organism: Gallus gallus
Source: miEAA, miRBase Seed family mature

microRNAs (1):
gga-miR-1600

microRNA set: GGGCUGA
